lipoprotein localization to membrane
Escherichia coli K-12, Gene Ontology annotations

A process in which a lipoprotein is transported to, or maintained in, a specific location in a membrane.

Identifier: GO:0044873
Parent terms: is a lipoprotein localization; is a localization within membrane
Child terms with annotated genes: lipoprotein localization to outer membrane (5)
Aspect: biological process
Evidence codes: IEA electronic annotation

Genes annotated directly (1):
- lolD (lipoprotein release complex - ATP binding subunit): involved in, IEA

Further genes annotated to more specific terms (4):
lolA, lolE, lolB, lolC
